sno(s)RNA-containing ribonucleoprotein complex
Caenorhabditis elegans, Gene Ontology annotations

A ribonucleoprotein complex that contains an RNA molecule of the snoRNA family and associated proteins. Many are involved in a step of processing of rRNA molecules: cleavage, 2'-O-methylation, or pseudouridylation, but other RNA types can be targets as well. The majority fall into one of two classes, box C/D type or box H/ACA type, which are conserved across eukaryotes and archaea. Other members include the telomerase RNA and the ribonuclease MRP RNA.

Identifier: GO:0005732
Parent terms: is a ribonucleoprotein complex
Child terms with annotated genes: ribonuclease MRP complex (6); box H/ACA RNP complex (4); box C/D RNP complex (4)
Aspect: cellular component
Evidence codes: IBA biological aspect of ancestor; IEA electronic annotation; ISS sequence or structural similarity

Genes annotated directly (4):
- lsm-6 (U6 snRNA-associated Sm-like protein LSm6): part of, IBA
- Y75B8A.7 (U3 small nucleolar ribonucleoprotein MPP10): part of, IEA
- Y48A6B.3 (Putative H/ACA ribonucleoprotein complex subunit 2-like protein): part of, ISS
- F25H8.2 (H/ACA ribonucleoprotein complex non-core subunit NAF1): part of, IEA; IBA

Further genes annotated to more specific terms (13):
- dkc-1 (Putative H/ACA ribonucleoprotein complex subunit 4)
- fib-1 (rRNA 2'-O-methyltransferase fibrillarin)
- garr-1 (putative H/ACA ribonucleoprotein complex subunit 1-like protein)
- mrpr-1 (ncRNA)
- nol-56 (Nucleolar protein 56)
- nol-58 (Nop domain-containing protein)
- nola-3 (Putative H/ACA ribonucleoprotein complex subunit 3)
- popl-1 (Ribonucleases P/MRP protein subunit popl-1)
- popl-4 (Ribonuclease P protein subunit p29)
- popl-5 (Ribonuclease P/MRP protein subunit POP5)
- snu-13 (Small nuclear ribonucleoprotein associated homolog 13)
- Y62E10A.24 (Ribonuclease P protein subunit p20)
- ZK632.14 (DNA/RNA-binding protein Alba-like domain-containing protein)
